GO term: nerve growth factor receptor activity
Species: Bos taurus
Database: Gene Ontology annotations
Description: Combining with nerve growth factor (NGF), to prevent apoptosis in neurons and promote nerve growth, or to initiate a change in cell activity.
Identifier: GO:0010465
Synonyms: beta-nerve growth factor receptor activity; NGF receptor activity
Parent terms: is a neurotrophin receptor activity
Aspect: molecular function
Evidence codes: IEA electronic annotation

Genes annotated directly (1):
- NTRK1 (neurotrophic receptor tyrosine kinase 1): enables, IEA
